# hearing loss, autosomal dominant 76

Organism: Homo sapiens
Source: GenCC gene-disease validity submissions

Genes (1):
- PLS1 (plastin 1): moderate (autosomal dominant, Ambry Genetics); strong (autosomal dominant, Labcorp Genetics (formerly Invitae)) PMID:30872814 PMID:31397523; strong (autosomal dominant, PanelApp Australia) PMID:30872814 PMID:31397523

Identifier: MONDO:0032917
